# hsa-miR-3687

Organism: Homo sapiens
Source: Harmonizome dataset TargetScan Predicted Conserved microRNA Targets
Set type: microRNA
Association: target gene-microRNA associations predicted using conserved miRNA seed sequences
Measurement: association by computational motif search

Genes (8):
NCS1 MTA2 RBMS1 DYRK1A NXPE3 INPPL1 NEUROD2 PSD

Link: http://www.targetscan.org/cgi-bin/targetscan/vert_70/targetscan.cgi?mirg=hsa-miR-3687
